# sarcoma

Organism: Homo sapiens
Source: DISEASES (Jensen lab), knowledge channel; confidence from 1 to 5

A cell type cancer that has material basis in abnormally proliferating cells derives from embryonic mesoderm.

Genes annotated directly: confidence 5, MedlinePlus (8):
- FUS (FUS DNA/RNA binding protein)
- ETV4 (ETS variant transcription factor 4)
- FEV (FEV transcription factor, ETS family member)
- EWSR1 (EWS RNA binding protein 1)
- FLI1 (Fli-1 proto-oncogene, ETS transcription factor)
- ABCB7 (ATP binding cassette subfamily B member 7)
- ETV1 (ETS variant transcription factor 1)
- ERG (ETS transcription factor ERG)

Further genes annotated to more specific terms (4):
SMARCB1, PDGFB, SMARCA4, COL1A1

Identifier: DOID:1115
Synonyms: connective and soft tissue neoplasm; sarcomas; tumor of soft tissue and skeleton
Parent terms: is a cell type cancer; is a Connective and Soft Tissue Neoplasms
Child terms with annotated genes: germ cell and embryonal cancer (2); fibrosarcoma (3); Ewing sarcoma (8)
